# very long-chain fatty acid-coa ligase activity

Organism: Homo sapiens
Source: Harmonizome dataset GO Molecular Function Annotations
Set type: molecular function
Association: gene-molecular function associations from curated gene annotations
Measurement: association by literature curation

Catalysis of the reaction: ATP + a very-long-chain carboxylic acid + CoA = AMP + diphosphate + an acyl-CoA; a very long-chain fatty acid is a fatty acid which has a chain length greater than C22. (Gene Ontology, GO_0031957)

Genes (8):
- ACSBG1 (acyl-CoA synthetase bubblegum family member 1)
- ACSL4 (acyl-CoA synthetase long chain family member 4)
- SLC27A1 (solute carrier family 27 member 1)
- SLC27A2 (solute carrier family 27 member 2)
- SLC27A3 (solute carrier family 27 member 3)
- SLC27A4 (solute carrier family 27 member 4)
- SLC27A5 (solute carrier family 27 member 5)
- SLC27A6 (solute carrier family 27 member 6)

Link: http://amigo.geneontology.org/amigo/term/GO:0031957
